Naip2
Mus musculus, miEAA, miRTarBase mature

microRNAs (4):
- mmu-miR-717
- mmu-miR-466g
- mmu-miR-3473c
- mmu-miR-3097-3p
